Organism: Homo sapiens
Source: Harmonizome dataset HPO Gene-Disease Associations
Set type: phenotype
Association: gene-phenotype associations by mapping disease genes to disease phenotypes
Measurement: association by data aggregation

Genes (18):
AASS, ABCD4, ADK, AHCY, DECR1, FAH, GNMT, GUCY2D, LMBRD1, MAT1A, MMACHC, MMADHC, MTR, MTRR, SKIC3, SLC25A13, SLC3A1, SLC7A9

Set: abnormality of aspartate family amino acid metabolism
Abnormality of a aspartate family amino acid metabolic process. (Human Phenotype Ontology, HP_0010899)
Link: http://compbio.charite.de/hpoweb/showterm?id=HP:0010899
